Nuclear transport factor 2, eukaryote
Homo sapiens, Harmonizome dataset InterPro Predicted Protein Domain Annotations

Link: https://www.ebi.ac.uk/interpro/entry/IPR018222
Set type: protein domain
Association: protein-protein domain associations by sequence similarity to domain signatures
Measurement: association by computational motif search

Genes (8):
- G3BP1 (G3BP stress granule assembly factor 1)
- G3BP2 (G3BP stress granule assembly factor 2)
- NUTF2 (nuclear transport factor 2)
- NXF1 (nuclear RNA export factor 1)
- NXF2 (nuclear RNA export factor 2)
- NXF3 (nuclear RNA export factor 3)
- NXT1 (nuclear transport factor 2 like export factor 1)
- NXT2 (nuclear transport factor 2 like export factor 2)
